Organism: Schizosaccharomyces pombe
Source: Gene Ontology annotations
Aspect: biological process
Evidence codes: IBA biological aspect of ancestor; IEA electronic annotation; IMP mutant phenotype; ISO sequence orthology

Genes annotated directly (2):
- spe2 (adenosylmethionine decarboxylase Spe2): involved in, IMP PMID:12149471; IEA; IBA
- srm1 (spermidine synthase): involved in, ISO

GO term: spermine biosynthetic process
The chemical reactions and pathways resulting in the formation of spermine, a polybasic amine found in human sperm, in ribosomes and in some viruses and involved in nucleic acid packaging.
Identifier: GO:0006597
Synonyms: spermine anabolism; spermine biosynthesis; spermine formation; spermine synthesis
Parent terms: is a polyamine biosynthetic process; is a spermine metabolic process
